hyperparathyroidism
Homo sapiens, Harmonizome dataset DISEASES Text-mining Gene-Disease Association Evidence Scores

A parathyroid gland disease characterized by an overactivity of the parathyroid glands, leading to an excess of parathyroid hormone in the body. (Human Disease Ontology, DOID_13543)

Set type: disease
Association: gene-disease associations from automated text-mining of biomedical literature
Measurement: association by text-mining

Genes (153):
PTH, CASR, ALPG, ALPP, ALPL, MEN1, CDC73, BGLAP, VDR, FGF23, CALCA, RET, PTHLH, KNTC1, GAST, ALB, KL, CYP27B1, EMP1, MGAM, TNFRSF11B, GC, ACP3, IGF1, INS,
SPINK1, CCND1, CTR9, S100G, B2M, SOST, XPO4, CHGA, TRPV5, PPY, LEO1, COL1A2, NPSR1, REN, PTH1R, AP2S1, SST, FBN2, AHSG, TRPV6, CDKN1B, FTH1, PHEX, GCM2, GCG,
FTL, LRRC4C, SKIC8, FGF1, PTH2, AKT1S1, PCNA, GHRH, ACE, CRP, POMC, GNAS, MGP, B3GALT2, TNFSF11, EPO, CARS1, GNPTAB, SPTA1, HRH2, PER1, CALB1, FLAD1, ZNF410, TF,
BMP7, RNF115, FGFR1, GSAP, PER2, TG, CDH17, BSPRY, TRH, IL6, DNAH8, ACP6, EIF4EBP3, IGFBP3, PAF1, KHDRBS3, PRL, RTP2, PHPT1, COPG1, SDHD, ANKH, AGXT, MKI67, ANXA7,
LIN7A, AVP, CRTAC1, SPP1, TBCA, SDHB, APEH, NR3C2, SPARC, LRP2, RNF20, SCNN1D, NF1, PTH2R, DKK1, LEP, RNF40, NPPA, JUND, ALK, ORAI2, RGS8, CABIN1, CSDE1, ALX1,
ACAA1, PRKCZ, FRRS1L, HIP1, ATP2B1, FBF1, PFDN5, SOX3, CYP24A1, PCYT1A, MED4, CYP2R1, TMEM51, SELENOI, GLRX2, UCHL5, MN1, SDHAF2, KCNJ16, ELF4, AIP, SDF4, MAN1A1, DTNBP1, OAF,
KCNK3, OASL, PAX1
